Organism: Homo sapiens
Source: Alliance of Genome Resources disease annotations
Evidence codes: IAGP association of genotype and phenotype

Associated genes (1):
- FGFR2 (fibroblast growth factor receptor 2): implicated, IAGP PMID:22387015; IAGP

Disease: bent bone dysplasia syndrome 1
A bone remodeling disease characterized by poor mineralization of the calvarium, craniosynostosis, dysmorphic facial features, prenatal teeth, hypoplastic pubis and clavicles, osteopenia, and bent long bones that has material basis in heterozygous mutation in the FGFR2 gene on chromosome 10q26.
Identifier: DOID:0060992
Synonyms: BBDS1; FGFR2-related bent bone dysplasia; perinatal lethal bent bone dysplasia
Parent terms: is a autosomal dominant disease; is a Bent Bone Dysplasia Syndrome
